deoxyhypusine synthase activity
Xenopus laevis, Gene Ontology annotations

Catalysis of the reaction: [eIF5A-precursor]-lysine + spermidine = [eIF5A-precursor]-deoxyhypusine + propane-1,3-diamine. Four sub-reactions have been identified,in which the intermediates remain tightly associated with the enzyme: spermidine + NAD+ = dehydrospermidine + NADH; dehydrospermidine + [enzyme]-lysine = N-(4-aminobutylidene)-[enzyme]-lysine + propane-1,3-diamine; N-(4-aminobutylidene)-[enzyme]-lysine + [eIF5A-precursor]-lysine = N-(4-aminobutylidene)-[eIF5A-precursor]-lysine + [enzyme]-lysine; N-(4-aminobutylidene)-[eIF5A-precursor]-lysine + NADH + H+ = [eIF5A-precursor]-deoxyhypusine + NAD+.

Identifier: GO:0034038
Parent terms: is a transferase activity, transferring alkyl or aryl (other than methyl) groups
Aspect: molecular function
Evidence codes: IEA electronic annotation

Genes annotated directly (2):
- dhps.L (deoxyhypusine synthase L homeolog): enables, IEA
- dhps.S (deoxyhypusine synthase S homeolog): enables, IEA
